# cellular response to platelet-derived growth factor stimulus (GO:0036120)

Organism: Homo sapiens
Source: miEAA, GO Annotations mature

microRNAs (2):
hsa-miR-1298-5p, hsa-miR-4632-3p
